# DLX2 (distal-less homeobox 2)

Organism: Homo sapiens
Source: ChEA3 tissue library, osteoblast
Content: genes co-expressed with the factor in samples of this tissue

Co-expressed genes (300):
CRABP2, LIMS4, BCAR1, UCN2, GAPDHP65, NCOR2, CCDC9, RFLNB, CGA, ADRA1D, IVL, TGFA, GPAA1P2, NOG, REXO1, LMF2, GADD45B, CYCSP39, GAL, FRMD3, ID1, SLC35F3, AVP, CASP3P1, MIMS3P,
NDUFB11P1, RP1-232L24.2, RPS26P56, TRBV11-3, ABHD17AP9, CBX1P4, CTD-2533G20.1, HNRNPA1P2, HNRNPCL4, LCE2B, OR10G5P, PRR13P4, RP11-170N16.1, RP11-434D2.11, RP11-583F24.6, RP11-598O12.1, RP5-984P4.1, RPL12P48, RPL21P47, RPL30P10, RPL35AP15, SAPCD2P2, TMEM161BP1, ZNF92P2, LINC00265-3P,
C2orf69P2, CHCHD3P2, HSPD1P15, KB-1090H4.2, PSPC1P2, LRRC38, ZNF653, SHLD2P1, SPHKAP, RP11-424C20.2, PTGES3L-AARSD1, DYNLL1P6, RP11-262M14.2, TBXA2R, RP11-451F20.1, KYNUP1, MT1M, REN, CTD-2086L14.1, IQCJ-SCHIP1, TAGLN3, MEMO1P3, RP11-18B16.1, EIF4EP3, KRT8P18,
KRT81, PSG5, ACTBP2, PRSS1, MMP1, NCLN, SACK1G, GNB2, RP11-1166P10.1, LYL1, GALNT6, MT1X, WTAPP1, RPS26P43, PRSS3P5, SERTAD3, CPXCR1, HMGB1P42, TUBBP2, SNRPGP2, TRAT1, RP11-457D20.1, AC096579.13, DLX1, TGFBR3L,
SIPA1L3, ACTG1P12, TGFB1, KRT19P1, CLDN4, RP11-333A23.2, ST3GAL2, DLL4, RPL12P26, GLI2, TSPY5P, IMPDH1, RP11-133K1.1, DUSP5P1, TFAP2A, TFPI2, FXYD5, POLRMTP1, TMEM252, AC002985.3, LGMNP1, MT1B, MED15, POTEE, HMGB1P20,
OR1L3, PDAP1, RASA4CP, CRISP3, MTND1P35, FURIN, ERF, HNRNPA1P26, RP11-302M6.4, SINHCAFP3, PROB1, MAP7D1, CH17-12M21.1, MMP3, RP11-175E9.2, CCDC107, DOT1L, DVL1, LA16C-3G11.7, AC009065.1, IER2, SCAF1, RP11-691N7.6, SYDE1, HMGA1P1,
ATP5PDP1, GOT2P2, RP11-397G5.2, AC073310.4, NOP56P1, NPM1P22, RAB3B, HBZP1, RPS3AP50, PARP4P2, PPP1R2C, TRNP1, NGF, NKX6-2, SAMD11, ACTBP9, SST, SLC25A5P1, POTEJ, AC007919.18, RASD2, HMGB1P47, AC255361.1, CUL1P1, RPL5P8,
RPSAP1, PLCB3, PPP1R13L, TMEM256-PLSCR3, RP4-792G4.3, RP11-339A7.1, RP11-159J3.1, NT5C3AP1, EPN1, MALL, TUSC1, GAPDHP31, VAT1L, SLX1B, STK40, DRAP1, RNF187, MIER2, TLL1, RP1-203P18.1, GAPDHP40, CBLN2, SLC25A22, MYDGF, ALOXE3,
LOXL2, RP11-466J24.1, GAPDHP58, GP1BB, SIRT6, PPP6R1, RP11-550F7.1, ACTBP11, GK, AC019097.7, RASA4DP, MTCO1P2, RASSF1, FOXB2, PSG8, PRSS3, CTC-360G5.8, RP11-57C19.2, INAFM1, RP11-257K9.8, GAS2L1, TEAD3, LCE2A, KRT85, VAV2,
PFN1, ZNF672, RP11-325O24.5, GAPDHP67, RP11-234B24.6, MRPS36P1, RP11-385M4.3, ANXA2P1, KRTAP4-12, RP11-578F21.10, DAMA-236L13.20, CGB1, MT2A, NOP56P3, AC022182.2, DBN1, CFAP95, MYADM, SPRY4, RCOR2, RASA4B, PPIAL4F, KLF16, PPIAL4E, NEIL2,
NTF6G, MED26, YBX1P6, CNN2P4, ARHGDIA, ALDOAP2, RHEBP2, HSPA9P1, RPSAP63, MBLAC1, RP11-345J13.1, RPL17P41, NPB, AL021546.6, GNAS, RP11-77K12.1, RP11-8J23.1, PRKCSH, AC098831.4, EIF4A1P4, BRD9, FJX1, GATA2, RP3-347M6.1, TOR4A,
UFSP1, SSBP4, VEGFC, CD274, TLNRD1, STK10, KIAA2013, FAM110A, RIC8A, AC037459.4, RAB40C, RNASEK-C17orf49, RP11-805F19.4, SH3BP5L, MT1H, CDC37, RPL4P2, LPAR4, CSMD2, TRHDE, ZNF710, RAB1C, CSNK1G2, ICAM5, RP11-615I16.1
